Organism: Homo sapiens
Source: ChEA3 tissue library, colon
Content: genes co-expressed with the factor in samples of this tissue

Co-expressed genes (300):
NUDT11 TENM2 PPM1E POU3F3 SV2A PAX3 ELAVL2 SNAP25 CCDC160 GPM6B SLAIN1 GPR173 TUB MEX3A ELOVL2 PAX7 CCDC140 RP11-216N14.5 SDK2 GSX2 ZIC3 MEGF10 ZIC4 SLC32A1 FNDC5
ROBO3 GDF3 TUBA1A ILDR2 LBX1 RIMS4 CACNG7 TRAPPC13P1 UNCX PHF21B IGLON5 SOX3 DCX SEPTIN3 TTYH1 GPR50 SCRT1 SCRT2 PTF1A CELF3 FGFBP3 HES5 IRX1 HOXC10 CAMKV
DCC TUBB2B TMSB15A NF1P7 SPSB4 CENPVL1 RP11-141O19.1 SEMA5B NKAIN1 LRRC4B PDZD4 TKTL1 CERS1 SLC6A5 IGFBPL1 LRRN3 KCNH7 CELSR2 STMN4 GPC2 NHLH1 RP11-810K23.10 FABP7 COL26A1 CRB2
PLPPR3 BTBD17 RP11-810K23.7 ELAVL3 IRX5 SYT9 NKAIN4 GAD2 BARHL2 PKIA MAGEL2 RP11-17M15.4 RP11-536C10.20 CRYGEP TMEM196 VANGL2 KIF5C SHISA7 CNTFR SLC17A6 DPYSL4 EPHA8 FAM181A PTPRZ1 TAGLN3
CRYGC GDAP1L1 MED15P1 POU4F1 RP11-810K23.9 ADGRA1 MAP6 SLITRK1 PAX6 SLC7A3 NSG2 CRYGFP NXPH1 KLHL13 AC009336.19 GNG3 CRYGD DPYSL5 BSN WASF3 ARK2C MSI1 CNTN2 NF1P4 LRRC63
LIX1 HOXC12 NUDT10 ST8SIA2 NEFL WNT7B ACTL6B P2RX3 SYT4 MAGED4B WNT7A ASPNAT ADD2 MYT1 CRMP1 STXBP1 ADCY1 RHBDL3 LRATD2 SMR3B TMEFF1 PCDH8 RND2 GAP43 TMEM183AP1
ZIC1 NEUROG2 PLP1 SCUBE2 CTAG2 APLP1 KNOP1P3 MLLT11 MTATP6P16 TMEM151B GLP1R RCOR2 GTF2IP6 NLGN3 LA16C-60G3.8 SLC1A3 GPC4 KRTAP19-3 RFX4 KIF5A NEUROD4 MAGED1 MAP2 CCDC184 RP11-166N6.1
MTCO2P16 RPRM KIF1A HNRNPA1 OR2H2 PHF8 NACAD RARB IGDCC3 NCAN PCBP4 SOX1 STMN2 GAPDHP22 KRT37 SALL2 MANSC4 PJA1 CHRNA4 AL022345.7 DLL3 IRX3 MSANTD3-TMEFF1 RP11-1021O19.2 PAK5
NHLH2 WIF1 DACH2 HOXC11 CRABP1 SYT2 DCLK2 RGMA LRRC55 FAM219A ELAVL4 LAMP5 BEX1 FIMP1 AMER1 PIANP INA ASTN1 FBLL1 SBK1 TMEM185AP1 PAK3 APC2 ATP1A3 NCAM1
MAGEA6 SCML2 ARHGAP33 SLIT1 ZNF300 AC003958.1 KRT41P KCNC1 OR2H5P TMX4 ZBTB12 MGAT5B SYT11 BNIP3P17 PODXL2 NALF2 ROBO2 ANKRD13B HDAC6 EFNB3 GAREM2 LRRN1 ANP32E MAGEA13P SOX5
CSPG5 C6orf118 STOX2 COX7A2P1 ENSA FAM81A RPL13AP DPY19L2P5 FGD1 MAGED4 RP11-703I16.2 AC073415.2 NEUROG1 LOC102724560 POU3F2 SMOC1 FXYD6P2 TLCD3B CTC-235G5.2 RAB6B RBM11 ZDHHC22 EPHB1 ZNF711 CTSLP4
LIMS1 BRSK1 VAX1 PHC1P1 NDNF TUBB8P4 AFF2 SOX2 FAM131B C1orf105 KRTAP21-1 RP11-168A11.4 MAGEE1 GDF1 RP11-546B8.6 ZMYM3 FEZ1 CHST10 MAGEA12 ABAT ZNF423 HCRTR2 NES CSRNP3 SEZ6L

Transcription factor: TFAP2B (transcription factor AP-2 beta)
